# Hepatitis C virus subtype 4o full_polyprotein 1..3006

Organism: Homo sapiens
Source: Enrichr library Virus-Host PPI P-HIPSTer 2020
Set type: human proteins that interact, or are predicted to interact, with a virus or viral protein
Resource: http://phipster.org/

Genes (45):
APP, ATM, BAG3, BRCA1, CDK2, CHRNA10, CSNK2A1, CTLA4, CTNNB1, CUL1, DDX3X, DHX40, DHX9, EGFR, ELAVL1, EP300, ESR1, FN1, GRB2, GSK3B, H4C1, ITGA4, NPM1, PAICS, PHKG2,
RAD23B, SFN, SMAD3, SPTBN1, STAT1, STAT3, SUMO2, TERF1, TERF2, TP53, TRGV3, VARS1, VCAM1, VCP, YWHAB, YWHAE, YWHAG, YWHAH, YWHAQ, YWHAZ
